GOBP_OPERANT_CONDITIONING
Mus musculus, MSigDB 2026.2.Mm, GO biological process

operant conditioning

Exact source: GO:0035106

Members (7):
Tacr1, Grm5, Tacr2, Pde8b, Cartpt, Drd1, Agt
